# TCF24 (transcription factor 24)

Organism: Homo sapiens
Source: ChEA3, ARCHS4 co-expression library
Content: the 300 genes whose expression follows the factor's most closely across public RNA-seq samples

Co-expressed genes (300):
HSFY5P, PRAMEF9, HNRNPCL3, PRAMEF19, PRAMEF18, PRAMEF5, PRAMEF22, ZSCAN5B, PRAMEF15, TPRX1, ZNF735, TPRX2, KHDC1P1, DUXA, FOXR1, PRAMEF6, C1DP4, C1DP2, PRAMEF11, PRAMEF25, PRAMEF4, LEUTX, ZIM3, TSPY11P, TEX13D,
UBTFL5, ZSCAN4, MBD3L2, KLF17, PRAMEF20, BRDT, TSPY13P, ARGFX, DPRX, RBMY1J, DUXB, TRIM60, ATP13A5, KHDC1L, BECN2, ZNF280A, PRAMEF26, ZNF679, HNRNPCL4, ZNF723, TRIM75, UBTFL3, PRAMEF17, PRAMEF27, DPPA3,
MAJIN, GTF2IP7, GIP, DPPA3P2, PEMT, PRR23B, CCNE1, ACOT6, OR10A3, SOX15, MRPL35P2, ATP5PBP7, PCSK2, GABRB1, PDCL3, IL17B, GINS3, NANOGNB, ATP1B3P1, ZNF716, KHDC3L, GCG, SIAH1, TIPIN, FMR1NB,
MBD3L5, ZNF583, DPPA5, HNRNPCL1, TM4SF4, KHDC1, PRSS58, TLN1, SSU72L5, PRAMEF35P, FIGLA, SNAI1P1, TLE5, PRAMEF33, UTS2B, PSMB2, LASP1, WDR1, TTR, UBTFL1, MSN, PKD1L2, PKD1L3, MED21, MYH9,
BIK, LPAL2, NAA20, PRXL2A, UBTFL2, EHBP1L1, MINK1, PPP1R9B, DBX2, FRG1HP, ZNF200, GNAI2, ATXN7L3, KATNBL1, BBIP1, RGPD5, SSU72L2, ARL4D, TRIM61, BRAP, ISY1-RAB43, TRIML2, CT45A10, SEPTIN9, CPE,
STAT6, METTL6, HNRNPCL2, SUSD3, ACOXL, RSPH10B, ZYG11A, UQCC5, FOXL2NB, SUN2, PLCE1, SBNO1, FOXI3, SSX2, TMEM105, ARHGEF2, MAP3K15, KLF13, INGX, PPP1R18, FAM47E, IRAK1BP1, NPAP1, ACTL8, FAM151A,
STMND1, TCF23, MED15P4, SCG5, PRAMEF10, ANXA6, CEP126, CAPN1, TMEM259, GATA6, TM2D1, AK7, TIMM8A, ZNF728, CT45A6, STARD6, CAPNS1, PBX2, NAA11, MAP7D1, CIC, MAGEA5P, DNAJC5, PRAMEF30P, MYO9B,
CHMP4B, IL5, CACNB2, MRLN, NUCB1, GRAMD4P5, LAMP1, SSU72L3, MPRIP, LENG8, ZMIZ2, PIP5K1C, EFCAB6, NOCT, MORN3, PPP1R12C, INPPL1, DCUN1D5, PPP6R1, KATNBL1P4, ZNF713, RAPGEF1, TPH2, ZNF486, CHPF2,
PHIP, AUNIP, KHNYN, HNRNPUL2, ZBTB7B, GEMIN2P1, OGFR, NFE2L1, KCNC4, TNIP1, YRDC, GRK2, SPATA6L, FLII, POLR2F, SSU72L6, NR1I3, ADD1, TPM4, SLC25A33, MGAT4B, CHGB, ARAP1, FAM76A, FLNA,
MTA2, POU6F2, TFE3, U2AF2, ZDHHC15, SBNO2, SCG2, RPS6KA4, RAB5C, TMED4, RIN2, B3GALNT2, EGFEM1P, ZDHHC11B, OR7D2, PRELID3BP4, LCLAT1, GANAB, IL3, ZNF273, ALPG, CHRM5, NOP9, NLRP8, PABPN1L,
LRP10, RALY, ZNF891, ZNF850, FBRS, MOGS, MEIOC, TMEM68, RASA3, NLRP14, BMS1P2, NT5DC3, LRRC74B, ARHGDIA, SLC16A3, NEK1, GNB1, ZYX, MLLT1, ZNF705D, DNAJC15, MBD2, SLC30A8, SDF4, SCML2,
EHD1, SSU72L4, HNRNPUL2-BSCL2, HYKK, RBBP5, SLC35E4, TGFBR2, RAB1B, ACTN1, MTX2, CHD3, RBM8A, F2RL3, PNPLA6, TRIM25, PKM, ANXA11, PCDHGA6, CEP76, SPATA1, ABHD17A, LSM14B, EML3, GDF9, PACSIN2
